GO term: positive regulation of corticotropin secretion
Species: Xenopus laevis
Database: Gene Ontology annotations
Description: Any process that activates or increases the frequency, rate or extent of the regulated release of corticotropin hormone from a cell.
Identifier: GO:0051461
Synonyms: positive regulation of ACTH secretion; positive regulation of adrenocorticotropic hormone secretion; positive regulation of adrenocorticotropin secretion; positive regulation of adrenotropic hormone secretion; positive regulation of adrenotropin secretion; positive regulation of corticotropic hormone secretion
Parent terms: is a positive regulation of multicellular organismal process; is a regulation of corticotropin secretion; is a positive regulation of peptide hormone secretion
Regulates: positively regulates corticotropin secretion
Aspect: biological process
Evidence codes: ISS sequence or structural similarity

Genes annotated directly (1):
- crhr1.2.S (corticotropin releasing hormone receptor 1, gene 2 S homeolog): acts upstream of or within, ISS
